Gene list: Chronic hepatitis
Species: Homo sapiens
Database: Enrichr library PheWeb 2019
Set type: genes mapped to variants associated with a trait
Resource: http://pheweb.sph.umich.edu/

Genes (14):
PRDM16, PITX2, DPP10, CETN3, IPO11, DMAC1, ARAP2, GDF6, HLA-DRB5, CELF2, CNTN4, CCDC33, PTPRD, NEDD4L
